GO term: tubulin N-terminal-methionine acetyltransferase activity
Species: Arabidopsis thaliana
Database: Gene Ontology annotations
Description: Catalysis of the reaction: acetyl-CoA + N-terminal L-methionyl-[tubulin] = CoA + H+ + N-terminal N(alpha)-acetyl-L-methionyl-[tubulin]. The N-terminus of both alpha- and beta-tubulin are acetylated.
Identifier: GO:0120519
Synonyms: tubulin N-terminal N-acetyltransferase activity
Parent terms: is a protein-N-terminal amino-acid acetyltransferase activity
Aspect: molecular function
Evidence codes: IBA biological aspect of ancestor

Genes annotated directly (1):
- AT2G04845 (Acyl-CoA N-acyltransferases (NAT) superfamily protein): enables, IBA
